Organism: Xenopus tropicalis
Source: Alliance of Genome Resources disease annotations
Evidence codes: IEA electronic annotation

Associated genes (1):
- eya1 (EYA transcriptional coactivator and phosphatase 1): implicated via orthology, IEA based on EYA1 (Hsa)

Disease: branchiootorenal syndrome 1
A branchiootorenal syndrome that has material basis in heterozygous mutation in the EYA1 gene on chromosome 8q13.3.
Identifier: DOID:0111423
Synonyms: BOR1
Parent terms: is a branchiootorenal syndrome
